Organism: Rattus norvegicus
Source: miEAA, GO Annotations indirect mature

microRNAs (3):
- rno-miR-19b-3p
- rno-miR-25-3p
- rno-miR-290

microRNA set: positive regulation of transcription from RNA polymerase II promoter by glucose (GO:0000432)
